Curated Gene Ontology annotations of one organism
Evidence codes: ISS sequence or structural similarity

protein serine kinase activity (molecular function, GO:0106310)
- HOG1 (Mitogen-activated protein kinase HOG1): enables, ISS

Organism: Exserohilum turcicum
